GO term: negative regulation of B cell apoptotic process
Species: Macaca mulatta
Database: Gene Ontology annotations
Description: Any process that stops, prevents, or reduces the frequency, rate, or extent of B cell apoptotic process.
Identifier: GO:0002903
Synonyms: down regulation of B cell apoptosis; down-regulation of B cell apoptosis; downregulation of B cell apoptosis
Parent terms: is a regulation of B cell apoptotic process; is a negative regulation of lymphocyte apoptotic process
Regulates: negatively regulates B cell apoptotic process
Child terms with annotated genes: negative regulation of mature B cell apoptotic process (2)
Aspect: biological process
Evidence codes: IEA electronic annotation

Genes annotated directly: involved in, IEA (4):
IRS2, NOC2L, AURKB, FOXP1

Further genes annotated to more specific terms (2):
- BCL10 (BCL10 immune signaling adaptor)
- CD74 (CD74 molecule)
